Organism: Homo sapiens
Source: ChEA3 tissue library, fibroblast
Content: genes co-expressed with the factor in samples of this tissue

Co-expressed genes (300):
WBP1LP1, OR5M8, RAC1P8, OR4K1, RP11-60C6.3, RP11-500M10.1, RP11-59E19.3, UGT2B25P, OR7E25P, AC012075.1, RP4-555N2.4, VN1R96P, ZNF285CP, IGHV1OR15-3, GTF2IP3, RP11-61D1.3, OR4A43P, OR4D11, TRIM43CP, IFNWP18, OR11H4, OR4A18P, OR4C14P, MAGEA7P, CTD-2564P9.3,
IGHV3-57, OR4C9P, IGKV1-37, C7orf33, IGHEP1, OR5L2, BECN1P2, OR6C74, AC062016.3, MTCYBP20, RP3-492P14.2, AC016907.2, PRSS58, OR4A46P, CT45A2, OR10T2, CTD-2343P13.1, OR13C8, ANKRD26P2, OR52E6, TARS2P1, CH507-236L23.4, AC092646.1, CCDC166, AC079776.6,
RP11-589F4.2, RP11-638L3.2, VN1R9P, RP11-127H13.1, USP17L18, RP11-983G14.2, TSPY10, RP13-977E11.1, RP1-272E8.2, AC006022.4, ANHX, OR7E8P, RP11-983G14.5, CLDN25, DSCR4, RP11-321E2.8, AGGF1P4, RP11-810K23.10, IGHV3-42, RP11-266I3.9, EIF2AP4, DUX4L20, DUX4L22, DUX4L23, DUX4L24,
RP11-813N20.2, FAM90A6P, KRTAP12-2, HM190170.1, KRTAP4-6, GSTA7P, MGAT2P2, OR1G1, CTC-344H19.6, AC016908.1, DUX4L25, RNASE9, RP11-775A1.2, OR4V1P, OR1X5P, RP11-554D14.1, RP11-91K8.4, CRYAA, FAM90A14, GLYATL3, FAM90A5, OR6B2, OR4G1P, MTND2P11, OR2M5,
KRTAP10-5, CSHL1, CBLN4, AP001425.14, MAGEB16, CYP11B2, SPPL2C, SLITRK2, FNDC3CP, RP11-646J21.7, SALL4P2, IL22RA2, GUCA2B, GCSHP1, RP11-402P6.15, RP11-90K18.1, SPATA31D2P, CLDN17, CEACAM18, RP11-81M19.1, LRIT2, GHC-602D8.2, RP11-368M16.10, TNP2, MTND4P34,
OR9A1P, SSU72L2, RP11-314A15.2, RP11-382F24.1, RP11-68L18.2, AC007115.3, THAP12P5, STATH, NIPA2P1, MROH2A, NXNP1, MS4A8, RP11-126O22.4, RP11-659P15.2, RP11-294C11.1, VN1R5, SCGB1D1, CCDC187, OR2Y1, RP11-404F10.6, TSPY3, RP11-536C10.20, SLC38A8, PGBP, UGT2A3,
TRIM49D2, DUX4L35, OR4D7P, OR2M4, OR52M2P, FGF3, OR9L1P, EXOGP1, CICP18, REXO1L12P, GOLGA8CP, CCDC63, NMNAT1P2, AC079355.1, DUX4L16, AC103564.6, EIF4BP4, RP11-1360M22.2, BSNDP4, RP11-810K23.6, SIGLEC28P, RP11-342M3.2, AC098826.5, SLC9B1P2, AC073135.8,
CICP6, RP13-266I11.1, MYO5BP2, FAM90A24, AC069513.1, ZDHHC20P4, FOXD4L4, CENPUP1, GOLGA6B, UGT2B26P, AGGF1P5, TUBA3GP, CLEC19A, PPP1R14BP5, LCN6, NLRP13, PVALEF, PRR20C, MRGPRX4, MAGEA11, TCP10L3, PTCD2P2, PHB1P17, KRABD5P1, FAM90A27P,
CXCR2P1, PPP1R26P4, SFTPA1, POM121L8P, ZNF209P, TGM7, CTD-2557P19.4, GGT3P, RESP18, TACC1P1, APOBEC1, FAM47B, TRPC7, GPR6, SERPINA4, KCNK4, SLC22A24, CH507-210P18.3, TAS2R62P, RP11-603B13.1, RP11-119H12.3, OR7E121P, SLC2A3P2, LRIT1, DRD5P2,
RP4-614C10.3, REG1B, RP11-216M21.4, RP11-335L23.2, ACTRT1, AC111200.7, TRIML1, LIPF, RP11-203F10.1, MTND5P27, RP1-300I2.2, SLC22A8, OR10AD1, CALCA, RP11-399D15.1, RP11-643A5.1, RP13-359K18.1, RP11-463J7.1, NENFP3, MTND5P34, RP11-774G5.1, RP11-758H6.1, RP11-265D19.8, MTCYBP8, IGHV1OR15-9,
KRT37, TUBA3C, AF003529.2, RP11-107P7.2, OR5AQ1P, RP11-550A9.1, RP11-123G9.1, CTC-394G3.2, VN1R35P, RP11-323K10.1, IGHV3OR16-16, TUBBP11, CCNB2P1, OR11H5P, CTC-235G5.2, VN1R66P, OR4C11, DEFB106A, B4GALNT2P1, KNOP1P5, SLC17A3, ZNF971P, RP5-1025A1.2, RP11-1109M24.15, GAS2L1P2,
RBMY1J, CDK2AP2P3, WNT1, YRDCP3, RPS2P25, OR8A3P, ZNF705EP, RP1-164L12.1, RP11-188P8.3, OR5M1, MTCYBP29, RP11-468N14.09, RP11-728D14.6, MTCO2P6, SSR1P1, UBTFL5, TRAV14DV4, CEACAMP3, RP11-312A15.1, RP11-366N18.2, OR5AP1P, CTD-2355J17.2, RP11-536P16.5, OR4A50P, RP11-377H23.1

Transcription factor: NKX6-3 (NK6 homeobox 3)
